triamcinolone
Homo sapiens, DSigDB

Evidence: PubChem bioassay activity

Targets (10):
- CHRM1 (cholinergic receptor muscarinic 1)
- ABCC1 (ATP binding cassette subfamily C member 1 (ABCC1 blood group))
- CFTR (CF transmembrane conductance regulator)
- ESR1 (estrogen receptor 1): Potency 4.7308 uM; Potency 48.5577 uM
- NFE2L2 (NFE2 like bZIP transcription factor 2): Potency 0.082 uM; Potency 0.092 uM; Potency 0.4109 uM
- NR3C1 (nuclear receptor subfamily 3 group C member 1): Ratio Potency (uM) 0.0321043 uM; Potency 0.0616 uM; Potency 0.1122 uM; Potency 0.3011 uM
- CHRM5 (cholinergic receptor muscarinic 5)
- AR (androgen receptor): Potency 0.0273 uM; Potency 0.0668 uM; Ratio Potency (uM) 10.9622 uM; Ratio Potency (uM) 12.4545 uM
- NFKB1 (nuclear factor kappa B subunit 1): Potency 0.0282 uM
- CTSL (cathepsin L)
